Gene list: regulation of sprouting angiogenesis
Species: Homo sapiens
Database: Harmonizome dataset GO Biological Process Annotations 2025
Description: Any process that modulates the frequency, rate or extent of sprouting angiogenesis. (Gene Ontology, GO_1903670)
Link: http://amigo.geneontology.org/amigo/term/GO:1903670
Set type: biological process
Association: gene-biological process associations from curated gene annotations
Measurement: association by literature curation

Genes (39):
SMAD1 FGF18 PDPK1 ADAMTS9 FGF16 THBS1 PPP1R16B SEMA6A SYNJ2BP DLL1 JMJD8 CREB3L1 CEMIP2 PIK3CB PKM TSPAN18 TGM2 FGF1 DSG2 VEGFA CLIC3 CEACAM1 EPN1 GLUL ZNF354C
EPN2 BMPER FUT1 S100A1 ALOX5 E2F2 ITGA5 RHOJ KLF4 TNN TJP1 FGF13 KLF2 JAK1
